THAP12 (THAP domain containing 12)
Homo sapiens, ChEA3 tissue library, skin

Content: genes co-expressed with the factor in samples of this tissue

Co-expressed genes (300):
DEK, AC243587.1, HMGN2P5, CKAP2, RABEP1, BAZ1B, UBA2, PGP, KPNB1, RP11-848P1.7, ZBTB2, NCAPH2, TMPO, IFRD2, U2SURP, RP11-130L8.3, CCDC91, RP1-152L7.8, CBX3, CCNA2, CCPG1, NUDT21, FRG1KP, IPO7, RP11-438E8.2,
USP10, HSPA9, AGPS, AL592183.1, XPO1, NDC1, SRSF1, USP1, CENPQ, PRPF38AP2, DHX9, ATAD2, TOPBP1, RGPD3, SUPT16H, SGO1, NUCKS1, FOXG1, NUP153, RAD21, LRPPRC, HS2ST1, AKAP10, PNN, CTNNAL1,
CPSF7, LMNB1, PDSS1, SMC4, HNRNPK, CCT2, NAA50, SSRP1, MCM8, ERCC6L, ZNF664, DUT, CDCA7, CCT4, AIDA, RP11-673C5.1, TOP2A, NEMP1, AGGF1, DDX20, TRAPPC8, MASTL, DDX21, ETF1, DTL,
HMGN2P10, RFC3, MCIDAS, NSD2, SERBP1, TUBB, TNPO1, RPS20P1, CSE1L, MCM6, OTUD6B, PTPN11, PPIAP20, RBBP8, NKX6-1, CDC25A, CAPRIN1, GMPS, RPL6, DDX6, TCEANC2, MCM10, UHMK1, NCAPD2, HNRNPU,
FEN1, SYNCRIP, FANCI, RP11-172F4.2, MRTO4, HMGB1P10, DHFR, SMC3, TOMM70, UBQLN1, TASOR2, CCT6A, ICE1, LSMEM2, ABCE1, NUP205, POM121, RRP1B, ZNF705EP, RASSF8, PTGES3, TFAM, MTDH, CDC6, UBE2D3P1,
PPP1CC, ANLN, DNAJC2, IPO5, HSPA4, OR6K1P, MTREX, LMAN1, SOCS4, MCM4, RBM27, UTP18, RFWD3, PPP3R1, ATP13A3, JPT2, NCAPH, PRPF40A, EEF1G, MCM2, NUP160, WDR82, EIF3J, NUCLEOLIN, OR2C3,
DARS1, ZDHHC20, RBM12, CHTF18, RNF138, FBXW11, RP11-419L20.2, PLK4, NUP133, SLC30A5, FJX1, AHCTF1, CBX1, CEP55, KAT7, RP11-564D11.3, RP1-96H9.5, THAP7, DCLRE1A, TRIP13, TCF19, HMGN1, PAICS, HSPD1, TOMM20,
RP11-603J24.9, HAUS6, PPP4R2, STT3B, YWHAQ, PDCD2, FAM20B, C1QL4, AC005822.1, NETO2, NCAPG, EXO1, GINS2, AGPAT5, CANX, TMPOP2, RLIM, C1QBP, ANAPC11, HTATSF1, DPY19L1, MCMBP, ECT2, IPO8, HNRNPL,
CAND1, HARS1, GEMIN5, EIF4G1, MIB1, RPL4, RRM1, KIF11, SPRED1, RACGAP1, POLD3, HSPA8, HMMR, SLC25A24, AC005517.3, ALCAM, MTPN, LMNB2, LIN9, ATP5MGP2, RNPS1, LTBR, DIS3L2, LPGAT1, EXOC5,
PRKCI, FKBP4, SMARCC1, GSPT1, GLO1, RFC1, TMED7, NCKAP1, PDS5A, YBX1, HNRNPM, SMC2, SACS, POLR1E, NUFIP2, IARS2, SUZ12, ASCC3, NSUN2, OPA1, DHX15, ZNF146, CDCA5, EIF1AX, DEPDC1,
CKAP5, SMC1A, KHDRBS1, TIMELESS, SHCBP1, IGHVII-44-3, RPL39, RAD54B, OCRL, CCT5, BRIP1, XRCC5, VRK1, RP11-382A20.3, CDC50A, RPRD1A, KPNA4, RHOQP1, TACC3, URB2, CYRIB, HASPIN, HSPA13, UBE3C, E2F7,
NSUN6, BPNT2, AC000041.8, HMGN2P23, PPP1R3D, RPL30, NRGN, EP400, UTP20, TMEM181, ARHGAP19, HMGB1P46, SF3B3, NUP155, UBE2E1, TSR1, ZNF24, YME1L1, RUMY2, GNA13, HIRA, XPO5, DSCC1, LRRC58, SNRPEP7
